Organism: Sus scrofa
Source: Gene Ontology annotations
Aspect: biological process
Evidence codes: IEA electronic annotation

Genes annotated directly (1):
- EDNRA (endothelin receptor type A): involved in, IEA

GO term: regulation of protein localization to cell leading edge
Any process that modulates the frequency, rate or extent of protein localization to cell leading edge.
Identifier: GO:1905871
Synonyms: regulation of protein localisation in cell leading edge; regulation of protein localisation to cell leading edge; regulation of protein localization in cell leading edge
Parent terms: is a regulation of protein localization
Regulates: regulates protein localization to cell leading edge
